Gene set: mir34c
Organism: Homo sapiens
Source: Harmonizome dataset GeneRIF Biological Term Annotations
Set type: biological term
Association: gene-biological term associations from literature-supported statements describing functions of genes
Measurement: association by literature curation

Genes (17):
- GALNT7 (polypeptide N-acetylgalactosaminyltransferase 7)
- ING2 (inhibitor of growth family member 2)
- KLRK1 (killer cell lectin like receptor K1)
- MAPK14 (mitogen-activated protein kinase 14)
- MAPKAPK2 (MAPK activated protein kinase 2)
- MAZ (MYC associated zinc finger protein)
- MET (MET proto-oncogene, receptor tyrosine kinase)
- MIR34A (microRNA 34a)
- MIR34B (microRNA 34b)
- MIR34C (microRNA 34c)
- MIR449B (microRNA 449b)
- MYC (MYC proto-oncogene, bHLH transcription factor)
- OCLN (occludin)
- SNCA (synuclein alpha)
- TJP1 (tight junction protein 1)
- TP53 (tumor protein p53)
- ULBP2 (UL16 binding protein 2)
